Organism: Homo sapiens
Source: Harmonizome dataset COMPARTMENTS Text-mining Protein Localization Evidence Scores
Set type: cellular component
Association: protein-cellular component associations from automated text-mining of biomedical literature
Measurement: association by text-mining

Genes (83):
ATG3, ATG5, ATG4B, VMP1, WIPI1, ATG16L1, BECN1, GABARAP, TBC1D14, ATG12, MAP1LC3B, SQSTM1, PIK3C3, MAP4, ZFYVE1, TP53INP2, MAP1LC3C, ATG4A, ULK1, FYCO1, ATG7, WIPI2, STX17, MAP2, MAPT,
ATG14, MTOR, NBR1, MAP1LC3A, RB1CC1, GABARAPL2, TBC1D5, CDC16, RPL28, MTMR3, ATG4D, DAPK1, BAG3, TP53INP1, BNIP1, CALCOCO2, HSPB8, SH3GLB1, YKT6, ATG10, SYNPO2, VAMP8, HSPA8, MTM1, APOBEC3A,
ATG4C, ENTPD4, RAB32, GABARAPL1, VAMP3, PRKD1, EIF4EBP1, DHRS9, OFD1, PIK3R4, BAG1, NUPR1, RALB, VPS29, MAP1A, UVRAG, CAMKK2, SNCA, SNAP25, SNAPIN, DAP, FADD, SH2D3C, ASS1, TNFSF10,
OPTN, TFEB, LAMP1, BDP1, PRDX2, LAMP2, PLD1, SH2D3A

Set: autophagic vacuole membrane
The lipid bilayer surrounding an autophagic vacuole, a double-membrane-bounded vesicle in which endogenous cellular material is sequestered. (Gene Ontology, GO_0000421)
